Metabolism of non-coding RNA
Homo sapiens, Harmonizome dataset Reactome Pathways 2014

Link: http://www.reactome.org/PathwayBrowser/#/R-HSA-194441
Set type: pathway

Genes (49):
- NUP85 (nucleoporin 85)
- NUP214 (nucleoporin 214)
- NUP58 (nucleoporin 58)
- NUP160 (nucleoporin 160)
- WDR77 (WD repeat domain 77)
- SNRPB (small nuclear ribonucleoprotein polypeptides B and B1)
- NCBP1 (nuclear cap binding protein subunit 1)
- SNRPD3 (small nuclear ribonucleoprotein D3 polypeptide)
- NUP133 (nucleoporin 133)
- NUP107 (nucleoporin 107)
- NUP93 (nucleoporin 93)
- SNRPG (small nuclear ribonucleoprotein polypeptide G)
- NUP37 (nucleoporin 37)
- TGS1 (trimethylguanosine synthase 1)
- RANBP2 (RAN binding protein 2)
- GEMIN2 (gem nuclear organelle associated protein 2)
- NUP155 (nucleoporin 155)
- SMN1 (survival of motor neuron 1, telomeric)
- NUP62 (nucleoporin 62)
- TPR (translocated promoter region, nuclear basket protein)
- SEH1L (SEH1 like nucleoporin)
- NUP42 (nucleoporin 42)
- GEMIN4 (gem nuclear organelle associated protein 4)
- POM121 (POM121 transmembrane nucleoporin)
- SNRPD2 (small nuclear ribonucleoprotein D2 polypeptide)
- NUP98 (nucleoporin 98 and 96 precursor)
- NUP88 (nucleoporin 88)
- SNUPN (snurportin 1)
- SNRPD1 (small nuclear ribonucleoprotein D1 polypeptide)
- SNRPE (small nuclear ribonucleoprotein polypeptide E)
- NUP205 (nucleoporin 205)
- AAAS (aladin WD repeat nucleoporin)
- CLNS1A (chloride nucleotide-sensitive channel 1A)
- NCBP2 (nuclear cap binding protein subunit 2)
- PHAX (phosphorylated adaptor for RNA export)
- NUP210 (nucleoporin 210)
- GEMIN6 (gem nuclear organelle associated protein 6)
- NUP54 (nucleoporin 54)
- GEMIN5 (gem nuclear organelle associated protein 5)
- PRMT5 (protein arginine methyltransferase 5)
- GEMIN7 (gem nuclear organelle associated protein 7)
- DDX20 (DEAD-box helicase 20)
- NUP188 (nucleoporin 188)
- NUP35 (nucleoporin 35)
- NUP153 (nucleoporin 153)
- RAE1 (ribonucleic acid export 1)
- NUP43 (nucleoporin 43)
- SNRPF (small nuclear ribonucleoprotein polypeptide F)
- NUP50 (nucleoporin 50)
